microRNA set: Mannose type O-glycan biosynthesis
Species: Mus musculus
Database: miEAA, KEGG mature

microRNAs (39):
- mmu-let-7b-5p
- mmu-miR-1195
- mmu-miR-124-3p
- mmu-miR-136-5p
- mmu-miR-149-5p
- mmu-miR-15a-5p
- mmu-miR-15b-5p
- mmu-miR-16-5p
- mmu-miR-1896
- mmu-miR-1906
- mmu-miR-1907
- mmu-miR-190a-5p
- mmu-miR-195a-5p
- mmu-miR-19b-3p
- mmu-miR-200a-3p
- mmu-miR-223-3p
- mmu-miR-24-3p
- mmu-miR-297a-5p
- mmu-miR-301b-3p
- mmu-miR-3064-5p
- mmu-miR-3085-3p
- mmu-miR-3087-3p
- mmu-miR-3089-5p
- mmu-miR-3106-5p
- mmu-miR-322-5p
- mmu-miR-340-5p
- mmu-miR-3470a
- mmu-miR-363-5p
- mmu-miR-374b-5p
- mmu-miR-425-5p
- mmu-miR-466f-3p
- mmu-miR-466l-3p
- mmu-miR-497a-5p
- mmu-miR-5110
- mmu-miR-590-3p
- mmu-miR-677-5p
- mmu-miR-692
- mmu-miR-7b-5p
- mmu-miR-9-5p
